b35 cell
Homo sapiens, Harmonizome dataset TISSUES Text-mining Tissue Protein Expression Evidence Scores

Rattus norvegicus (rat) central nervous system (CNS) neuroblastoma cell line. Rats were inoculated with N-nitrosoethylurea (NEU) 15 days after conception. Tumors found in the central nervous system (CNS) 4 to 10 months after birth were excised, minced, adapted to culture and cloned. (BRENDA Tissue and Enzyme Source Ontology, BTO_0002649)

Set type: tissue
Association: protein-tissue associations from automated text-mining of biomedical literature
Measurement: association by text-mining

Genes (9):
IRAK1, ID2, SDC2, RBFOX3, PPY, MAPK8, CD44, BAX, JUN
